Organism: Homo sapiens
Source: Harmonizome dataset MiRTarBase microRNA Targets
Set type: microRNA
Association: target gene-microRNA associations from low-throughput or high-throughput microRNA targeting studies
Measurement: association by data aggregation

Genes (538):
UTP11, TRIP10, RSRC2, ARHGAP39, MDH1, TRIM2, FNIP2, TLCD3A, MRPS16, CHMP2A, STARD8, SSR2, MSL3, MT-CO1, IGF2BP3, VPS45, TUBB2B, AP1G1, RIMS3, RAF1, JPT2, CAMK2B, ZNF652, CLDN23, TLE4,
RPS21, LUZP1, WDR11, CRAMP1, CBX2, ZMAT2, SP1, RPL36, RBFOX2, MT-CYB, TRAP1, AMD1, TTI2, CBX1, COXFA4, NENF, CNOT6L, SPIRE1, ANO3, AHCTF1, RAB6A, RBM28, WLS, NUAK1, ST13,
PLXNB2, IRF2BP2, DBN1, FBXL5, HNRNPA1, ITSN2, FOXRED2, FBXO42, ANKZF1, CEBPG, XRCC1, RBM10, MRPL42, ANKRD11, SLC6A6, MSANTD4, GATAD2B, AGO2, ZNF805, CBR1, PRPSAP1, EZR, NAA10, PSME1, UBE2E2,
HNRNPC, FIZ1, ARRB1, FASN, CLDN9, KCTD12, SNRNP40, PUM1, CRNKL1, ZBTB4, DNASE2, PLEKHH2, RAPH1, PCDH10, EIF4G2, RPL4, CDT1, RPS26, TUBB, DDB1, TOP1, HMOX2, RIMS4, TNPO2, LBP,
RCC1L, TSEN15, LRRFIP1, TARDBP, RPL7L1, BUB1, RPS4X, ACTL8, NDUFA7, PPARGC1B, STAG2, UNK, ATL2, KIT, LBR, CAD, AKAP11, SF1, AGBL3, KPNA1, DOCK3, PLEKHM3, ZNF324, RAB11A, SERPINA12,
TM9SF3, ARL6IP4, FGF2, KATNAL1, C18orf32, MTA2, ACVR1, PMAIP1, STK24, ZNF214, DUSP8, RNF2, KIF11, CUEDC2, USP19, GNAI1, FOCAD, NUFIP2, RPL18A, PPRC1, PGAM1, NSRP1, DEK, TLN1, SAMTOR,
NUP42, PSMA2, SRRM2, RNF111, HUWE1, KMT2D, CSNK1A1, JCAD, INPP5F, G2E3, THOC5, ABT1, ERCC3, MRFAP1, SRPK1, AGO1, CAMSAP3, DLC1, IFT70A, ATXN1, EIF1, ECHS1, SHC2, GOLGA4, RNF149,
RPL29, PLXNA1, PCNP, GINS1, AMZ1, MT-ATP6, TADA3, GOLGA7, METTL21A, FAAP100, BRD1, RBM27, UBE2K, SLC39A10, RPLP1, NVL, AKAP12, SRSF2, SPECC1L, TMEM64, NDUFA2, QRICH1, YWHAE, NXN, MYLIP,
RPL32, MAT2A, ZNF385A, PSMD13, COG2, ATL3, POLD3, MED15, AEN, EIF2A, H1-2, PTP4A1, LPCAT1, RNASEH1, PPCS, RNF167, GMFB, ARL14, ST3GAL5, RPL14, CSNK2A1, TRAPPC10, RPL9, PABPC4, H1-0,
H2BC17, ZFP36L2, GNG12, TXN2, HSP90AB1, ARL5B, SRSF3, DUS3L, RRP1B, USP9X, ZBTB33, PPP1R15B, EIF3C, DAGLB, MAVS, DEPDC1, CLK1, HMGCS1, ZNF512B, DDX21, CLPTM1, THOC1, PPL, FBXL3, SNRNP35,
RALGDS, ZC3H8, CTPS1, NDUFB6, KMT5A, DDX42, MAP7D1, ZDHHC6, CEP192, ZNF148, BTF3, CMTM4, RBM5, PKP2, WDR62, WNT5A, TEX15, SLTM, TSR1, EMC2, FOXO1, HNRNPU, ZC3H15, TES, SYNJ2BP,
CHTOP, TULP4, SRSF6, TENT4B, TEX261, ITGB1, DSP, FNIP1, RANBP10, JUND, EIF5, FEM1B, ZNF770, ULK1, SLC25A13, SNX6, ILF3, VPS13C, ZNF516, RAN, AKR1A1, SCRIB, PRPF8, SRSF11, ACOT12,
RBM8A, IKBIP, SERP1, RNF113A, RPL5, ZNF700, BRCA1, BBS10, ERI2, ATP1B3, SMARCA2, CD2AP, LLGL1, KDM6B, ZBTB34, ZNF629, H2BC11, SEC24B, SMN2, WNK1, MTSS2, PDCD5, H1-4, BEND5, RIF1,
XPO7, SHMT2, NSD1, PIP4K2B, CAND1, BICD1, NRP1, SPTLC1, H3C15, TMBIM6, COX17, NKAP, ACVR2A, SEPTIN9, ID4, ITPKB, RRM2, SMAD5, PSMD2, NOL8, MRPL45, KIF21A, FOXN2, TUFM, MDN1,
WDR33, XRN2, KCTD15, P2RX7, PSMD8, WEE1, RBM12B, SEPTIN11, CNBP, TMEM183A, NCAPD3, SUMO2, HMGXB4, FAM177A1, KHSRP, EEF2, TGOLN2, SPTY2D1, NGLY1, MINK1, PLPP4, H2BC12, MT-ND5, FOXP4, KMT2C,
SMARCC2, RFK, PSME3IP1, STK35, PUM3, CCT4, SAT2, MYSM1, PTPN13, SETD7, EEF1A1, ITM2B, PLS1, C2CD5, C1orf21, DPYSL5, MED4, SPEN, DCAF16, TXNRD1, STOX2, BHLHE41, MOB3A, MESD, CKAP5,
NCAPD2, YARS1, MZT2B, HDGF, COG8, SPECC1, PROCA1, TEF, GAREM1, CCAR1, RANBP2, JOSD1, TMEM245, PSMD9, AMBRA1, APEH, STK25, LIMA1, GLUL, PPM1F, RAB12, PPP4R2, SPRED2, ZIC5, PTPN9,
FRS2, GRIK5, GGPS1, GCSAML, RPS2, VAV3, FOXM1, FUNDC2, NMT1, CREBRF, ZNF80, KIF5B, PEG10, RACK1, MED8, HSP90AA1, NUP62, UTP25, SCFD1, RALA, DHPS, RNF40, CBX3, FAHD2A, PIGG,
TUBB4B, SLC15A4, EEF1D, CD46, KDM3B, PRR3, APC, ELK1, MT-CO3, MYO19, POLR2D, ECH1, PCGF1, CNOT4, BTF3L4, SUPT16H, MCL1, GUCY1B1, FAM117B, HNRNPL, RETREG2, UBL3, RLIM, CACNB1, SMAD4,
ANKRD17, DARS2, BCL11B, SRGAP2, UBE2E3, TCP1, HELZ, RAG1, RASSF1, BEND3, TSPYL4, EIF3G, PTTG1, BDP1, PSMD4, ZBTB21, MRPS15, RNPEP, SPRTN, DNAJC27, NUDT13, ORC5, FIBP, UBE2Q1, ABCF2,
ZFP90, MATR3, G3BP1, RPS7, FOXK1, PLIN3, MAP3K21, PNP, UBXN6, RNF6, SIN3B, YWHAH, NID1, ACAA2, TOP2A, YES1, FGFR2, PTPMT1, SLC4A1AP, CCT6A, PDAP1, ANTXR2, PON2, CGN, CHST11,
KRT3, RPL27, VPS13B, ALDH1B1, TMEM11, DLG3, SOAT1, NASP, ALDH16A1, PSMD3, ZNF793, TARS3, PRKAB2

Set: hsa-miR-186-5p
Link: http://mirtarbase.mbc.nctu.edu.tw/php/detail.php?mirtid=MIRT003297
